positive regulation of apoptotic process involved in morphogenesis
Rattus norvegicus, Gene Ontology annotations

Any process that activates or increases the frequency, rate or extent of apoptotic process involved in morphogenesis.

Identifier: GO:1902339
Synonyms: up regulation of apoptotic process involved in morphogenesis; up-regulation of apoptotic process involved in morphogenesis; upregulation of apoptotic process involved in morphogenesis
Parent terms: is a positive regulation of apoptotic process involved in development
Regulates: positively regulates apoptotic process involved in morphogenesis
Child terms with annotated genes: positive regulation of apoptotic process involved in mammary gland involution (5)
Aspect: biological process
Evidence codes: IEA electronic annotation; ISO sequence orthology

Genes annotated directly (3):
- Notch1 (notch receptor 1): involved in, IEA; ISO
- Tnfrsf1a (TNF receptor superfamily member 1A): involved in, ISO
- Tnfrsf1b (TNF receptor superfamily member 1B): involved in, ISO

Further genes annotated to more specific terms (5):
- Cdkn2a (cyclin-dependent kinase inhibitor 2A)
- Pml (PML nuclear body scaffold)
- Vdr (vitamin D receptor)
- Bax (BCL2 associated X, apoptosis regulator)
- B4galt1 (beta-1,4-galactosyltransferase 1)
